Organism: Gallus gallus
Source: Gene Ontology annotations
Aspect: biological process
Evidence codes: IEA electronic annotation

Genes annotated directly (3):
- FURIN (furin, paired basic amino acid cleaving enzyme): involved in, IEA
- GATA6 (GATA binding protein 6): involved in, IEA
- TSKU (tsukushi, small leucine rich proteoglycan): involved in, IEA

GO term: negative regulation of transforming growth factor beta1 production
Any process that stops, prevents, or reduces the frequency, rate, or extent of production of transforming growth factor-beta1.
Identifier: GO:0032911
Synonyms: down regulation of transforming growth factor-beta1 production; down-regulation of transforming growth factor-beta1 production; downregulation of transforming growth factor-beta1 production; negative regulation of TGF-B1 production; negative regulation of TGFB1 production; negative regulation of transforming growth factor-beta1 production
Parent terms: is a regulation of transforming growth factor beta1 production; is a negative regulation of transforming growth factor beta production
Regulates: negatively regulates transforming growth factor beta1 production
